# Slc1a1

Organism: Mus musculus
Source: miEAA, miRTarBase mature

microRNAs (4):
mmu-miR-9-5p, mmu-miR-340-5p, mmu-miR-26a-5p, mmu-miR-149-5p
